# Intracellular Lipid Transport (GO:0032365)

Organism: Homo sapiens
Source: Enrichr library GO Biological Process 2026
Set type: genes annotated to a Gene Ontology biological process
Resource: http://www.geneontology.org/

Genes (15):
- CERT1 (ceramide transporter 1)
- CPT1A (carnitine palmitoyltransferase 1A)
- CPT1B (carnitine palmitoyltransferase 1B)
- CPT2 (carnitine palmitoyltransferase 2)
- FABP3 (fatty acid binding protein 3)
- GRAMD1A (GRAM domain containing 1A)
- GRAMD1B (GRAM domain containing 1B)
- GRAMD1C (GRAM domain containing 1C)
- NPC1 (NPC intracellular cholesterol transporter 1)
- NPC2 (NPC intracellular cholesterol transporter 2)
- PLEKHA8 (pleckstrin homology domain containing A8)
- SGPP1 (sphingosine-1-phosphate phosphatase 1)
- SLC25A20 (solute carrier family 25 member 20)
- THRSP (thyroid hormone responsive)
- TMEM41B (transmembrane protein 41B)
